Gene list: PMC3713775 F2
Species: Homo sapiens
Database: Enrichr library PFOCR Pathways 2023
Study: PMC3713775
Set type: genes read from a pathway figure of a published paper
Resource: https://pfocr.wikipathways.org/

Genes (9):
- BRCA1 (BRCA1 DNA repair associated)
- ATR (ATR checkpoint kinase)
- RAD50 (RAD50 double strand break repair protein)
- MRE11 (MRE11 double strand break repair nuclease)
- MDC1 (mediator of DNA damage checkpoint 1)
- RAD51 (RAD51 recombinase)
- BRCA2 (BRCA2 DNA repair associated)
- RAD52 (RAD52 DNA repair protein)
- ATM (ATM serine/threonine kinase)
